# Cleft mandible

Organism: Homo sapiens
Source: Human Phenotype Ontology gene annotations

Midline deficiency of the mandible and some or all overlying tissues.

Genes with this phenotype in their diseases (1):
- EIF4A3 (eukaryotic translation initiation factor 4A3): Richieri Costa-Pereira syndrome (ORPHA:3102, frequent); Richieri Costa-Pereira syndrome (OMIM:268305, 22/26)

Identifier: HP:0010752
Synonyms: Cleft lower jaw; Mandibular cleft
Parent terms: is a Midline defect of mandible
